Organism: Rattus norvegicus
Source: Gene Ontology annotations
Aspect: molecular function
Evidence codes: EXP inferred from experiment; IBA biological aspect of ancestor; IDA direct assay; IEA electronic annotation; ISO sequence orthology

Genes annotated directly (1):
- Th: enables, EXP PMID:10933781; EXP PMID:11922614; IDA PMID:19489646; IDA PMID:20025246; 4 more

GO term: tyrosine 3-monooxygenase activity
Catalysis of the reaction: L-tyrosine + tetrahydrobiopterin + O2 = 3,4-dihydroxy-L-phenylalanine + 4-alpha-hydroxytetrahydrobiopterin + H2O.
Identifier: GO:0004511
Synonyms: tyrosine 3-hydroxylase activity; tyrosine hydroxylase activity
Parent terms: is a oxidoreductase activity, acting on paired donors, with incorporation or reduction of molecular oxygen, reduced pteridine as one donor, and incorporation of one atom of oxygen
